Compound: methysergide
Species: Homo sapiens
Database: Probes & Drugs

Targets (16):
- HTR1B (5-hydroxytryptamine receptor 1B): biochemical pActivity 7.86
- HTR2B (5-hydroxytryptamine receptor 2B): biochemical pActivity 8.78
- HTR2C (5-hydroxytryptamine receptor 2C): biochemical pActivity 8.57
- DRD1 (dopamine receptor D1): biochemical pActivity 6.54
- HTR1D (5-hydroxytryptamine receptor 1D): biochemical pActivity 8.02
- HTR1E (5-hydroxytryptamine receptor 1E): biochemical pActivity 6.64
- HTR5BP (5-hydroxytryptamine receptor 5B, pseudogene): biochemical pActivity 6.9
- HTR1F (5-hydroxytryptamine receptor 1F): biochemical pActivity 7.47
- DRD2 (dopamine receptor D2): biochemical pActivity 6.87
- ADRA1A (adrenoceptor alpha 1A): biochemical pActivity 5.52
- HTR2A (5-hydroxytryptamine receptor 2A): biochemical pActivity 8.44
- HTR6 (5-hydroxytryptamine receptor 6): biochemical pActivity 6.58
- SLC6A4 (solute carrier family 6 member 4): biochemical pActivity 5.43
- HTR7 (5-hydroxytryptamine receptor 7): biochemical pActivity 7.1
- HTR1A (5-hydroxytryptamine receptor 1A): biochemical pActivity 7.77
- HTR5A (5-hydroxytryptamine receptor 5A): biochemical pActivity 7.1
